# metal resistance: decreased (manganese cation)

Organism: Candida albicans SC5314
Source: Candida Genome Database phenotype annotations

Genes whose perturbation gives this phenotype (1):
- CCZ1: null, homozygous diploid, classical genetics PMID:26471407

Parent terms: is a metal resistance: decreased
